Organism: Homo sapiens
Source: miEAA, NPInter mature

microRNAs (24):
- hsa-miR-501-3p
- hsa-miR-668-3p
- hsa-miR-590-3p
- hsa-miR-151a-3p
- hsa-miR-506-3p
- hsa-miR-613
- hsa-miR-151b
- hsa-miR-149-3p
- hsa-miR-1306-3p
- hsa-miR-542-3p
- hsa-miR-502-5p
- hsa-miR-147b-3p
- hsa-miR-374b-3p
- hsa-miR-199b-5p
- hsa-miR-489-3p
- hsa-miR-6504-3p
- hsa-miR-374a-3p
- hsa-miR-410-3p
- hsa-miR-155-3p
- hsa-miR-892c-3p
- hsa-miR-490-3p
- hsa-miR-199a-5p
- hsa-miR-21-3p
- hsa-miR-379-3p

microRNA set: OGFR-AS1
